Organism: Mus musculus
Source: miEAA, NPInter mature

microRNAs (2):
mmu-miR-879-3p, mmu-miR-96-5p

microRNA set: Serpinb2
